Organism: Mus musculus
Source: Mouse Genome Informatics, Mammalian Phenotype annotations of single-gene genotypes

Genes whose perturbation gives this phenotype (15):
- Btbd1 (BTB domain containing 1): Btbd1<tm1a(KOMP)Wtsi>/Btbd1<tm1a(KOMP)Wtsi>
- Card11 (caspase recruitment domain family, member 11): Card11<em1(IMPC)Ccpcz>/Card11<em1(IMPC)Ccpcz>
- Dcaf15 (DDB1 and CUL4 associated factor 15): Dcaf15<tm1a(EUCOMM)Hmgu>/Dcaf15<tm1a(EUCOMM)Hmgu>
- Duoxa2 (dual oxidase maturation factor 2): Duoxa2<tm1b(KOMP)Wtsi>/Duoxa2<tm1b(KOMP)Wtsi>
- Fam221a (family with sequence similarity 221, member A): Fam221a<em1(IMPC)Ccpcz>/Fam221a<em1(IMPC)Ccpcz>
- Fbxw16 (F-box and WD-40 domain protein 16): Fbxw16<em1(IMPC)Ccpcz>/Fbxw16<+>
- Ferry3 (FERRY endosomal RAB5 effector complex subunit 3): D6Wsu163e<tm1b(EUCOMM)Wtsi>/D6Wsu163e<tm1b(EUCOMM)Wtsi>
- Klhl6 (kelch-like 6): Klhl6<em1(IMPC)Ccpcz>/Klhl6<em1(IMPC)Ccpcz>
- Krt1 (keratin 1): Krt1<em1(IMPC)Ccpcz>/Krt1<em1(IMPC)Ccpcz>
- Nfkb2 (nuclear factor of kappa light polypeptide gene enhancer in B cells 2, p49/p100): Nfkb2<m3Btlr>/Nfkb2<m3Btlr>
- Rabgap1 (RAB GTPase activating protein 1): Rabgap1<tm1b(EUCOMM)Hmgu>/Rabgap1<tm1b(EUCOMM)Hmgu>
- Rasgrp3 (RAS, guanyl releasing protein 3): Rasgrp3<em1(IMPC)Wtsi>/Rasgrp3<em1(IMPC)Wtsi>
- Sik3 (SIK family kinase 3): Sik3<tm1a(EUCOMM)Hmgu>/Sik3<tm1a(EUCOMM)Hmgu>
- Spata31f3 (spermatogenesis associated 31 subfamily F member 3): Spata31f3<em1(IMPC)Ccpcz>/Spata31f3<em1(IMPC)Ccpcz>
- Tmem127 (transmembrane protein 127): Tmem127<tm1(KOMP)Wtsi>/Tmem127<tm1(KOMP)Wtsi>

Phenotype: increased CD8-positive, naive alpha-beta T cell number
increase in the number of the naïve regulatory subset of T lymphocytes that are involved in MHC class I restricted interactions with a CD44-low CD62L+ phenotype
Identifier: MP:0013436
Parent terms: is a abnormal CD8-positive, naive alpha-beta T cell number
